Gene list: TG(20:4(5Z,8Z,11Z,14Z)/20:2n6/22:6(4Z,7Z,10Z,13Z,16Z,19Z))
Species: Homo sapiens
Database: Harmonizome dataset HMDB Metabolites of Enzymes
Link: http://www.hmdb.ca/metabolites/HMDB54208
Set type: metabolite
Association: protein-metabolite associations by manual literature curation
Measurement: association by literature curation

Genes (34):
APOA1 APOA4 APOA5 APOB APOC3 APOE CD36 CEL CES1 CETP CPT1A CPT1B CPT2 DGAT1 DGAT2 LIPA LIPC LIPE LIPF LIPG LPL MGLL MOGAT1 MOGAT2 MOGAT3
MTTP P4HB PLB1 PNLIP PNLIPRP1 PNLIPRP2 PNPLA3 PNPLA4 SLC27A1
